Organism: Rattus norvegicus
Source: Rat Genome Database disease ontology annotations
Evidence codes: ISO sequence orthology

Genes annotated directly (2):
- Fam13a (family with sequence similarity 13, member A): ISO from ClinVar PMID:25741868
- Mef2c (myocyte enhancer factor 2C): ISO from OMIM; ISO from ClinVar PMID:15735306

Disease: neurodevelopmental disorder with hypotonia, stereotypic hand movements, and impaired language
An autosomal dominant intellectual developmental disorder that is characterized by global developmental delay with hypotonia, poor motor development with limited walking, impaired intellectual development with poor or absent speech, and behavioral abnormalities and that has material basis in an autosomal dominant mutation of the MEF2C gene on chromosome 5q14.3.
Identifier: DOID:0070050
Synonyms: autosomal dominant mental retardation 20; INTELLECTUAL DISABILITY, STEREOTYPIC MOVEMENTS, EPILEPSY, AND/OR CEREBRAL MALFORMATIONS; MEF2C-related condition; MEF2C-related disorder; Mental retardation, stereotypic movements, epilepsy, and/or cerebral malformations; MRD20
Parent terms: is a autosomal dominant intellectual developmental disorder; is a epilepsy; is a stereotypic movement disorder; is a Muscle Hypotonia; is a speech disorder
